regulation of vasculature development
Bos taurus, Gene Ontology annotations

Any process that modulates the frequency, rate or extent of vasculature development.

Identifier: GO:1901342
Parent terms: is a regulation of multicellular organismal development
Regulates: regulates vasculature development
Child terms with annotated genes: regulation of angiogenesis (152); negative regulation of vasculature development (55); positive regulation of vasculature development (90)
Aspect: biological process
Evidence codes: IEA electronic annotation

Genes annotated directly (1):
- ADAM10 (ADAM metallopeptidase domain 10): involved in, IEA

Further genes annotated to more specific terms (156):
A0AAA9S7Y7, A0AAF6YHR7, AAMP, ABL1, ADGRB1, ADGRB2, ADGRB3, AGGF1, AGO2, ALOX5, ANGPT4, ANGPTL7, APOH, AQP1, ATF2, ATP2B4, BRCA1, BTG1, C3, C5, CCBE1, CCL11, CCR3, CD34, CD40,
CDH5, CHGA, CHI3L1, CHRNA7, CNMD, COL4A2, COL4A3, CREB3L1, CXCL10, CXCL8, CXCR3, CXCR4, CYP1B1, DAB2IP, DLL1, E2F2, ECSCR, EFNA1, EFNA3, EGLN1, EMC10, EMILIN1, EMILIN2, EMP2, ETS1,
F3, FGF1, FGF18, FGF2, FLT1, FOXC1, FOXC2, FOXJ2, FUT1, FYN, GATA2, GATA4, GATA6, GDF2, GLUL, GREM1, GRN, HIF1A, HIPK2, HK2, HMOX1, HRG, HSPB1, HSPB6, HYAL1,
IL10, IL1B, ISM1, ITGA5, ITGB8, JMJD8, JUP, KDR, KLF2, KLF4, KRIT1, LEP, LRG1, MINAR1, MTDH, MYDGF, NAXE, NODAL, OR10J5, PAK4, PDE3B, PDPK1, PF4, PGK1, PIK3CB,
PIK3R6, PKM, PLCG1, PLXND1, PML, PPP1R16B, PRKCA, PRKCB, PRKD1, PRKD2, PTGIS, PTK2B, PTPRM, RAPGEF3, RECK, RELA, RHOB, RHOJ, RNH1, ROCK2, SARS1, SEMA3E, SEMA4A, SERPINE1, SERPINF1,
SFRP1, SIRT1, SIRT6, SMAD1, SMOC2, SP1, SPRED1, SPRY2, STAB1, SULF1, SYNJ2BP, TEK, TGFB1, TGM2, THBS1, THBS2, TIE1, TLR3, TMIGD2, TNFRSF12A, TSPAN12, TSPAN18, VASH1, VASH2, VEGFA,
WARS1, WNK1, WNT4, WNT5A, ZC3H12A, ZNF354C
